# Pulmonary Artery Endothelial cell - Respiratory System

Organism: Homo sapiens
Source: Enrichr library HuBMAP ASCTplusB augmented 2022
Set type: marker genes of a cell type
Resource: https://hubmapconsortium.github.io/ccf-asct-reporter/

Genes (105):
- A2M (alpha-2-macroglobulin)
- ACKR1 (atypical chemokine receptor 1 (Duffy blood group))
- ACVRL1 (activin A receptor like type 1)
- ADAMTSL2 (ADAMTS like 2)
- ADGRL4 (adhesion G protein-coupled receptor L4)
- AEBP1 (AE binding protein 1)
- APLNR (apelin receptor)
- AQP1 (aquaporin 1 (Colton blood group))
- ARHGEF15 (Rho guanine nucleotide exchange factor 15)
- BCL6B (BCL6B transcription repressor)
- BGN (biglycan)
- C1QTNF5 (C1q and TNF related 5)
- C1QTNF7 (C1q and TNF related 7)
- C7 (complement C7)
- CACNA1C (calcium voltage-gated channel subunit alpha1 C)
- CCL14 (C-C motif chemokine ligand 14)
- CCL21 (C-C motif chemokine ligand 21)
- CD34 (CD34 molecule)
- CD93 (CD93 molecule)
- CDH5 (cadherin 5)
- CLDN5 (claudin 5)
- CLEC14A (C-type lectin domain containing 14A)
- CLEC1A (C-type lectin domain family 1 member A)
- CLEC3B (C-type lectin domain family 3 member B)
- CMKLR1 (chemerin chemokine-like receptor 1)
- COL14A1 (collagen type XIV alpha 1 chain)
- COL1A2 (collagen type I alpha 2 chain)
- COL3A1 (collagen type III alpha 1 chain)
- COL6A3 (collagen type VI alpha 3 chain)
- COL6A5 (collagen type VI alpha 5 chain)
- COL6A6 (collagen type VI alpha 6 chain)
- COX4I2 (cytochrome c oxidase subunit 4I2)
- CXCL12 (C-X-C motif chemokine ligand 12)
- CYYR1 (cysteine and tyrosine rich 1)
- DCN (decorin)
- DDR2 (discoidin domain receptor tyrosine kinase 2)
- DES (desmin)
- DKK2 (dickkopf Wnt signaling pathway inhibitor 2)
- DPT (dermatopontin)
- EDNRB (endothelin receptor type B)
- EFCC1 (EF-hand and coiled-coil domain containing 1)
- EFNB2 (ephrin B2)
- EGFL6 (EGF like domain multiple 6)
- ELN (elastin)
- EMCN (endomucin)
- ENPP2 (ectonucleotide pyrophosphatase/phosphodiesterase 2)
- ERG (ETS transcription factor ERG)
- FAM107A (family with sequence similarity 107 member A)
- FAM162B (family with sequence similarity 162 member B)
- FCN3 (ficolin 3)
- FHL5 (four and a half LIM domains 5)
- FIBIN (fin bud initiation factor homolog)
- FLT1 (fms related receptor tyrosine kinase 1)
- FMO2 (flavin containing dimethylaniline monoxygenase 2)
- FMOD (fibromodulin)
- FRZB (frizzled related protein)
- GDF10 (growth differentiation factor 10)
- GIMAP8 (GTPase, IMAP family member 8)
- GJA4 (gap junction protein alpha 4)
- GJA5 (gap junction protein alpha 5)
- GPIHBP1 (glycosylphosphatidylinositol anchored high density lipoprotein binding protein 1)
- GSTM5 (glutathione S-transferase mu 5)
- HEPH (hephaestin)
- IRAG1 (inositol 1,4,5-triphosphate receptor associated 1)
- ITGA8 (integrin subunit alpha 8)
- KCNK17 (potassium two pore domain channel subfamily K member 17)
- KDR (kinase insert domain receptor)
- LDB2 (LIM domain binding 2)
- LUM (lumican)
- LYVE1 (lymphatic vessel endothelial hyaluronan receptor 1)
- MEOX2 (mesenchyme homeobox 2)
- MXRA5 (matrix remodeling associated 5)
- MYCT1 (MYC target 1)
- MYH11 (myosin heavy chain 11)
- NOTCH4 (notch receptor 4)
- OLFML1 (olfactomedin like 1)
- PDGFRA (platelet derived growth factor receptor alpha)
- PDGFRB (platelet derived growth factor receptor beta)
- PDZRN3 (PDZ domain containing ring finger 3)
- PLA2G5 (phospholipase A2 group V)
- PLVAP (plasmalemma vesicle associated protein)
- PODN (podocan)
- POSTN (periostin)
- PRRX1 (paired related homeobox 1)
- RAMP2 (receptor activity modifying protein 2)
- RAMP3 (receptor activity modifying protein 3)
- RASL12 (RAS like family 12)
- REM1 (RRAD and GEM like GTPase 1)
- RHOJ (ras homolog family member J)
- ROBO4 (roundabout guidance receptor 4)
- RUNX1T1 (RUNX1 partner transcriptional co-repressor 1)
- SCN7A (sodium voltage-gated channel alpha subunit 7)
- SFRP2 (secreted frizzled related protein 2)
- SFTPB (surfactant protein B)
- SHE (Src homology 2 domain containing E)
- SMOC2 (SPARC related modular calcium binding 2)
- SPARCL1 (SPARC like 1)
- TBX5 (T-box transcription factor 5)
- TDRD10 (tudor domain containing 10)
- TEK (TEK receptor tyrosine kinase)
- TIE1 (tyrosine kinase with immunoglobulin like and EGF like domains 1)
- TMEM100 (transmembrane protein 100)
- VWF (von Willebrand factor)
- WNT2 (Wnt family member 2)
- ZNF521 (zinc finger protein 521)
